Organism: Canis lupus familiaris
Source: Gene Ontology annotations
Aspect: cellular component
Evidence codes: IBA biological aspect of ancestor; IEA electronic annotation

Genes annotated directly (7):
- FBL (fibrillarin): part of, IBA; IEA
- FBLL1 (fibrillarin like rRNA 2'-O-methyltransferase 1): part of, IBA; IEA
- LOC119877638 (NHP2-like protein 1): part of, IEA
- LOC609886 (NHP2-like protein 1): part of, IBA; IEA
- NOP56 (NOP56 ribonucleoprotein): part of, IEA; IBA
- NOP58 (NOP58 ribonucleoprotein): part of, IEA; IBA
- RRP9 (ribosomal RNA processing 9, U3 small nucleolar RNA binding protein): part of, IEA

GO term: box C/D methylation guide snoRNP complex
A ribonucleoprotein complex containing a box C/D type RNA that is capable of ribose-2'-O-methylation of target RNAs. Box C/D type RNAs are widespread in eukaryotes and in Archaea, suggesting that an RNA-based guide mechanism for directing specific RNA 2'-O-ribose methylations was present in the common ancestor of Archaea and Eukarya.
Identifier: GO:0031428
Synonyms: box C/D snoRNP ribose 2'-O methylase complex
Parent terms: is a box C/D RNP complex
